LINC01999
Homo sapiens, Enrichr library lncHUB lncRNA Co-Expression

Set type: genes whose expression correlates most with the named gene across public RNA-seq samples
Resource: https://amp.pharm.mssm.edu/lnchub/

Genes (100):
ACSM2A, SLC16A4, UGT1A8, SHMT1, PDZK1IP1, RETREG1, SEPHS2, SPMIP1, UGT1A6, TRABD2B, SLC35F6, GPD1, DECR2, FBXO17, FZD4, CCDC198, TMEM140, SMTNL2, CFI, SLC3A1, FCAMR, SLC6A16, HSD3B7, SLC46A3, ABCC6,
ACSM5, TMEM37, GLYAT, FMO1, CRYZ, SNX10, PDF, ARSL, TMEM176A, SLC17A1, BHMT2, FAHD1, MICU1, QPRT, SEC16B, BICC1, PPM1D, FAH, SEC14L6, GDA, SULT1C4, SLC37A4, SLC28A1, BIVM, CPPED1,
OAF, ACMSD, AGXT2, TMEM176B, SLCO4C1, GALNT11, KLF11, ALDH1A1, SLC47A1, SLC25A30, EHHADH, PDZK1, AIFM1, DAB2, MMAA, CYREN, SLC22A11, SPX, NUDT6, GLRX, UGT3A1, HAVCR1, HIBADH, LACTB2, CLDN2,
POGLUT2, RDH5, TTLL6, NIT2, SULT1C2, NR1H4, UGT1A5, COQ9, ACSM2B, RHOBTB1, CABP2, UGT1A9, TCN2, BCKDK, CMBL, GALNT14, LINC02203, TACO1, C12orf43, NNMT, FAM149A, HNF1B, HOGA1, GBE1, LYG1
